decreased cell population growth on non-fermentable carbon source
Schizosaccharomyces pombe, PomBase single-locus phenotype annotations

A vegetative cell population growth phenotype in which cell growth is decreased relative to normal in a medium containing one or more non-fermentable substance(s) as the only carbon source(s).

Identifier: FYPO:0003805
Synonyms: decreased vegetative cell growth on non-fermentable carbon source; reduced cell growth on non-fermentable carbon source
Parent terms: is a decreased vegetative cell population growth

Genes whose perturbation gives this phenotype (1):
- msp1 (dynamin family GTPase Msp1): msp1-P300S (amino_acid_mutation, Not assayed or wild type, cell growth assay) PMID:27664110
